Enterococcus gallinarum: curated Gene Ontology annotations
Source: UniProt-GOA
Evidence codes: EXP inferred from experiment; ISS sequence or structural similarity

D-Ala-D-Ala dipeptidase activity (molecular function, GO:0160237)
- vanXYC (Bifunctional D-Ala-D-Ala dipeptidase and D-Ala-D-Ala carboxypeptidase VanXYC): enables, EXP PMID:10564477; enables, EXP PMID:10817725; enables, EXP PMID:24711382

D-alanine-D-serine ligase activity (molecular function, GO:0160222)
- vanC1 (Vancomycin C-type resistance protein VanC1): enables, EXP PMID:8037690

alanine racemase activity (molecular function, GO:0008784)
- vanT (Serine/alanine racemase): enables, EXP PMID:10878136

protein histidine kinase activity (molecular function, GO:0004673)
- vanSc (Sensor protein VanSC): enables, ISS

serine racemase activity (molecular function, GO:0030378)
- vanT: enables, EXP PMID:10209740; enables, EXP PMID:10878136

cytoplasm (cellular component, GO:0005737)
- vanRc (Regulatory protein VanRc): located in, ISS
- vanXYC: located in, EXP PMID:10564477

plasma membrane (cellular component, GO:0005886)
- vanT: located in, EXP PMID:10209740; located in, EXP PMID:10878136
- vanC1: located in, ISS
